Organism: Candida tropicalis MYA-3404
Source: Gene Ontology annotations
Aspect: biological process
Evidence codes: IEA electronic annotation

Genes annotated directly (1):
- PHO4 (phosphate-sensing transcription factor): acts upstream of or within, IEA

GO term: cellular response to phosphate starvation
Any process that results in a change in state or activity of a cell (in terms of movement, secretion, enzyme production, gene expression, etc.) as a result of deprivation of phosphate.
Identifier: GO:0016036
Parent terms: is a cellular response to starvation
